Compound: A-80426
Species: Homo sapiens
Database: Probes & Drugs

Targets (19):
- DRD1 (dopamine receptor D1): biochemical pActivity 6.13
- ADRA1A (adrenoceptor alpha 1A): biochemical pActivity 6.96
- ADRA2A (adrenoceptor alpha 2A): biochemical pActivity 8.7
- HTR1A (5-hydroxytryptamine receptor 1A): biochemical pActivity 8.7
- HTR1D (5-hydroxytryptamine receptor 1D): biochemical pActivity 5.53
- DRD4 (dopamine receptor D4): biochemical pActivity 6.63
- DRD2 (dopamine receptor D2): biochemical pActivity 7.28
- ADRA1B (adrenoceptor alpha 1B): biochemical pActivity 6.96
- ADRA1D (adrenoceptor alpha 1D): biochemical pActivity 6.96
- HTR1B (5-hydroxytryptamine receptor 1B): biochemical pActivity 5.53
- ADRA2C (adrenoceptor alpha 2C): biochemical pActivity 8.7
- ADRB1 (adrenoceptor beta 1): biochemical pActivity 6.08
- SLC6A4 (solute carrier family 6 member 4): biochemical pActivity 8.4
- ADRA2B (adrenoceptor alpha 2B): biochemical pActivity 8.7
- HTR2C (5-hydroxytryptamine receptor 2C): biochemical pActivity 6.84
- HTR2A (5-hydroxytryptamine receptor 2A): biochemical pActivity 6.84
- HTR2B (5-hydroxytryptamine receptor 2B): biochemical pActivity 6.84
- ADRB2 (adrenoceptor beta 2): biochemical pActivity 5.76
- HTR1F (5-hydroxytryptamine receptor 1F): biochemical pActivity 5.53
